reproductive process
Mus musculus, Gene Ontology annotations

A biological process that directly contributes to the process of producing new individuals by one or two organisms. The new individuals inherit some proportion of their genetic material from the parent or parents.

Identifier: GO:0022414
Parent terms: is a biological_process
Child terms with annotated genes: developmental process involved in reproduction (1202); acrosome reaction (27); embryo implantation (73); fertilization (248); sexual reproduction (1222); ovulation cycle process (58); mating plug formation (3); multi-organism reproductive process (239); multicellular organismal reproductive process (1155); meiotic cell cycle (286); positive regulation of flagellated sperm motility involved in capacitation (4); sperm motility (238); meiotic cell cycle process (228)
Aspect: biological process
Further genes annotated only to more specific terms: 1786
Evidence codes: IMP mutant phenotype; ISS sequence or structural similarity

Genes annotated directly (2):
- Kcnu1 (potassium channel, subfamily U, member 1): involved in, ISS
- Pcsk4 (proprotein convertase subtilisin/kexin type 4): involved in, IMP PMID:9192653
